Organism: Homo sapiens
Source: LncTarD

Positively regulated targets (7):
- HMGA2 (high mobility group AT-hook 2): Malignant glioma, cell proliferation(-);cell cycle(-);apoptosis process(+); PMID 31325436
- KLF12 (KLF transcription factor 12): Nasopharynx carcinoma, ceRNA(miR-1207-5p), tumorigenesis(+);cancer progression(+); PMID 30243935
- NACC1 (nucleus accumbens associated 1): Ovarian cancer, ceRNA(miR-423-5p), cancer progression(+);cell proliferation(+);cell migration(+);cell invasion(+); PMID 30442370
- RAP2A (RAP2A, member of RAS oncogene family): Urinary bladder cancer, ceRNA(miR-3127), cancer progression(+);cell proliferation(+);cell invasion(+);cell growth(+); PMID 32194636
- ROMO1 (reactive oxygen species modulator 1): Urinary bladder cancer, ceRNA(miR-4492), cell proliferation(+);cell migration(+);cell invasion(+);; PMID 31608995
- RPP25 (ribonuclease P/MRP subunit p25): Cervical cancer, ceRNA(miR-3127-5p), cell invasion(+);cell migration(+);epithelial to mesenchymal transition(+); PMID 31942724
- SIRT6 (sirtuin 6): Acute myeloid leukemia, RNA stability;interact with mRNA, cell growth(+); PMID 30587342

Negatively regulated targets (3):
- miR-423-5p: Ovarian cancer, sponge, cancer progression(+);cell proliferation(+);cell migration(+);cell invasion(+); PMID 30442370
- MIR32 (microRNA 32): Lung cancer, sponse, cell proliferation;cell invasion;cell metastasis;apoptosis process; PMID 30417217
- TAF1 (TATA-box binding protein associated factor 1): Malignant glioma, interact with protein, cell proliferation(-);cell cycle(-);apoptosis process(+); PMID 31325436

Targets, other relation (1):
- FUS (FUS DNA/RNA binding protein): Acute myeloid leukemia, interact with protein, cell growth(+); PMID 30587342

Regulator (lncRNA or gene): LINC00319 (long independently transcribed non-coding RNA 319)
